GOBP_XENOBIOTIC_EXPORT_FROM_CELL
Homo sapiens, MSigDB 2026.2.Hs, GO biological process

xenobiotic export from cell

Exact source: GO:0046618

Members (30):
ABCA3, ABCB1, ABCB11, ABCC2, ABCC5, ABCG1, ABCG2, ATP7B, MIR1-1, MIR129-1, MIR133A1, MIR133B, MIR185, MIR186, MIR326, MIR34B, MIR451A, MIR495, MIR508, MIR873, MIR9-1, OSCP1, PDZK1, PIM1, RALBP1,
SLC15A2, SLC17A3, SLC47A1, SLC47A2, SLC67A1
